# positive regulation of innate immune response

Organism: Homo sapiens
Source: Gene Ontology annotations
Aspect: biological process
Evidence codes: IBA biological aspect of ancestor; IDA direct assay; IEA electronic annotation; IMP mutant phenotype; ISS sequence or structural similarity; NAS non-traceable author statement; TAS traceable author statement

Any process that activates or increases the frequency, rate or extent of the innate immune response, the organism's first line of defense against infection.

Genes annotated directly (31):
- ADAM8 (ADAM metallopeptidase domain 8): involved in, ISS
- AKIRIN2 (akirin 2): involved in, ISS; IBA; IEA
- CCL5 (C-C motif chemokine ligand 5): involved in, TAS PMID:21148810
- CD1D (CD1d molecule): involved in, TAS PMID:14500461
- CPT1A (carnitine palmitoyltransferase 1A): involved in, IDA PMID:38016475
- DHX9 (DExH-box helicase 9): involved in, ISS
- EREG (epiregulin): involved in, ISS; IEA
- FADD (Fas associated via death domain): involved in, IBA
- FPR2 (formyl peptide receptor 2): involved in, IDA (occurs in macrophage) PMID:25505240
- GBP5 (guanylate binding protein 5): involved in, ISS; IEA
- IFI35 (interferon induced protein 35): involved in, IDA PMID:29038465; IEA
- IFNB1 (interferon beta 1): involved in, NAS PMID:11987821
- IFNK (interferon kappa): involved in, TAS PMID:11514542
- KAT5 (lysine acetyltransferase 5): involved in, IDA PMID:32817552
- NMI (N-myc and STAT interactor): involved in, ISS; IEA
- PLSCR1 (phospholipid scramblase 1): involved in, IMP PMID:15308695; IBA
- PLSCR2 (phospholipid scramblase 2): involved in, IBA
- POLR3B (RNA polymerase III subunit B): involved in, IMP PMID:19609254
- POLR3C (RNA polymerase III subunit C): involved in, IMP PMID:19609254
- POLR3D (RNA polymerase III subunit D): involved in, IDA PMID:19631370
- POLR3F (RNA polymerase III subunit F): involved in, IMP PMID:19631370
- POLR3G (RNA polymerase III subunit G): involved in, IMP PMID:19609254; IMP PMID:19631370
- RALB (RAS like proto-oncogene B): involved in, IDA PMID:24056301
- RIOK3 (RIO kinase 3): involved in, IMP PMID:24807708
- RNF185 (ring finger protein 185): involved in, IDA PMID:28273161
- SH2D1B (SH2 domain containing 1B): involved in, ISS
- SLC15A4 (solute carrier family 15 member 4): involved in, IDA PMID:32433612
- TASL (TLR adaptor interacting with endolysosomal SLC15A4): involved in, IDA PMID:32433612
- TLR8 (toll like receptor 8): involved in, IDA PMID:16123302
- TRIM56 (tripartite motif containing 56): involved in, IDA PMID:29426904
- ZDHHC4 (zDHHC palmitoyltransferase 4): involved in, IDA PMID:35606353

Genes annotated directly: involved in, IEA (5):
HAVCR2 HMGB1 HMGB2 IRF7 MIF

Complexes and other annotated entities (1):
- TASL-SLC15A4, endolysosomal TLR signalling complex: involved in, IDA PMID:32433612

Further genes annotated to more specific terms (277):
LAMP1 KLRC3 TRAF3IP3 STING1 PRKCE CFP ANKRD17 STMP1 PHB1 MATR3 SLC46A2 MAPKAPK2 GBP2 AP3B1 TRIM15 TLR2 COLEC11 LATS1 FCN3 RELA SRC BCL10 NLRC5 YWHAE ITCH
HDAC6 CLEC6A SFPQ HEXIM1 BTK KIR2DL4 USP15 IL12A DHX35 HSPD1 PAK1 RASGRP4 UNC93B1 ADCY7 MYO1F CLEC7A NR1H3 LATS2 TRIM69 PTPN22 CTSS KCNK6 PLCG2 TRAF3 TYROBP
CCDC134 LACC1 RIPK2 DHX33 TLR5 MAVS MAPK8 OASL HSPA1A IRF5 USP29 TRAF6 PLA2G5 HLA-G TLR9 RBM47 CADM1 NAIP HSPA1B TNIP2 PJA2 NONO NLRP6 RIGI LILRA2
IL21 PYHIN1 CREBBP HCK XIAP RAET1E NECTIN2 TOMM70 PYCARD CLEC4E RNF34 MAP2K6 SCIMP RAB11FIP2 FCN2 LRRC19 ZBP1 DDX41 MEFV NOD2 HLA-F TRIM10 BRCC3 PUM1 RPS6KA3
IKBKB LRCH4 EP300 KLRD1 TIFA TAB1 IPO5 KLRK1 RNF39 CD36 CASR SYK PUM2 HERC6 MUL1 KIR2DS2 SLC15A3 KLRC4 TRIM62 KLRC2 IRGM RNF135 CASP6 USP50 SLAMF6
FCN1 TNIP1 KLRC1 NCR3 CYLD DDX3X EGFR RPS19 CHUK CD14 PIKFYVE NLRP1 TRIL PAK3 ZC3HAV1 MASP2 IKBKE TBK1 XRCC6 IL12B NLRC4 CYBA TLR3 TICAM1 TLR4
LY96 TRIM6 IRF1 USP17L2 CARD8 ZDHHC3 IRF3 CCDC92 TNFAIP3 OTULIN ZDHHC5 RAET1G NLRP3 MBL2 PRKD1 PQBP1 S100A14 INAVA MFHAS1 TRIM3 TLR7 TICAM2 ECSIT P2RX7 USP27X
COLEC10 TIFAB HSP90AA1 CD226 NINJ1 FYN OAS3 LBP IRAK1 PSPC1 MARCHF5 MIR520B NAGK ZDHHC9 CRTAM CLNK IRAK3 ALPK1 NR1H4 TRAF2 MAPKAPK3 ZCCHC3 MASP1 TIRAP RNF144A
PVR SLC19A1 MAP3K7 SPI1 CD300LF F2RL1 LYN IRF2 XRCC5 HLA-E DHX58 ZNRF1 WDFY1 TRIM25 HSP90B1 RNF220 MMP12 TNF ZDHHC1 HLA-C OAS1 TRIM41 PPP2CA MIR520E PIK3C3
TLR10 MYD88 OR6A2 RBM14 TXK PIK3AP1 CLPB TLR1 PRKDC AIM2 GNAS IFIH1 WNT5A REG3G EPG5 NEK7 PARP9 RTN4 NLRP10 NFKBIA CGAS MSR1 PAK2 KAT2A TLR6
CD274 IRAK2 LTF MARK4 RSAD2 AP1G1 IFI16 ZNFX1 MNDA TNIP3 RASGRP1 SIN3A HERC5 IRAK4 TRIM5 NFKBIZ GDI1 TREML4 BECN1 NOD1 RFTN1 PHB2 CD160 CASP1 UBE2K
DDX60 FFAR2

Identifier: GO:0045089
Synonyms: up regulation of innate immune response; up-regulation of innate immune response; upregulation of innate immune response
Parent terms: is a positive regulation of response to biotic stimulus; is a positive regulation of defense response; is a positive regulation of response to external stimulus; is a regulation of innate immune response; is a positive regulation of immune response
Regulates: positively regulates innate immune response
Child terms with annotated genes: activation of innate immune response (169); positive regulation of natural killer cell mediated immunity (31); positive regulation of complement activation, alternative pathway (3); positive regulation of respiratory burst involved in inflammatory response (2); positive regulation of response to type II interferon (4); positive regulation of type I interferon-mediated signaling pathway (18); positive regulation of pattern recognition receptor signaling pathway (95); positive regulation of antifungal innate immune response (3)
